OV-7
Homo sapiens, Harmonizome dataset Sanger Dependency Map Cancer Cell Line Proteomics

cell line derived from Ovarian Carcinoma Tumour (Cell Model Passports, SIDM00474)

Link: https://cellmodelpassports.sanger.ac.uk/passports/SIDM00474
Set type: cell line
Association: gene-cell line associations by differential expression of genes across cell lines
Measurement: protein expression by mass spectrometry

Higher abundance (99):
- ABCB7 (ATP binding cassette subfamily B member 7)
- ACSF3 (acyl-CoA synthetase family member 3)
- ACTN2 (actinin alpha 2)
- ALKBH5 (alkB homolog 5, RNA demethylase)
- AP1S2 (adaptor related protein complex 1 subunit sigma 2)
- AP2A2 (adaptor related protein complex 2 subunit alpha 2)
- ARFGEF3 (ARFGEF family member 3)
- ATP2B1 (ATPase plasma membrane Ca2+ transporting 1)
- BAG2 (BAG cochaperone 2)
- BAZ2A (bromodomain adjacent to zinc finger domain 2A)
- BRCC3 (BRCA1/BRCA2-containing complex subunit 3)
- C19orf25 (chromosome 19 open reading frame 25)
- CAPZB (capping actin protein of muscle Z-line subunit beta)
- CBLL1 (Cbl proto-oncogene like 1)
- CD151 (CD151 molecule (Raph blood group))
- CD44 (CD44 molecule (IN blood group))
- CD99L2 (CD99 molecule like 2)
- CDC34 (cell division cycle 34, ubiquitin conjugating enzyme)
- CDCP1 (CUB domain containing protein 1)
- CDH2 (cadherin 2)
- CLIP1 (CAP-Gly domain containing linker protein 1)
- CMC1 (C-X9-C motif containing 1)
- COG6 (component of oligomeric golgi complex 6)
- COL6A3 (collagen type VI alpha 3 chain)
- DUS3L (dihydrouridine synthase 3 like)
- ERGIC3 (ERGIC and golgi 3)
- EXOC1 (exocyst complex component 1)
- EXOC5 (exocyst complex component 5)
- FN1 (fibronectin 1)
- HMGA1 (high mobility group AT-hook 1)
- IKBIP (IKBKB interacting protein)
- IL6ST (interleukin 6 cytokine family signal transducer)
- ILK (integrin linked kinase)
- ITGA2 (integrin subunit alpha 2)
- ITGA5 (integrin subunit alpha 5)
- ITGAV (integrin subunit alpha V)
- ITGB1 (integrin subunit beta 1)
- KANK2 (KN motif and ankyrin repeat domains 2)
- KPNA4 (karyopherin subunit alpha 4)
- KRT73 (keratin 73)
- LMAN1 (lectin, mannose binding 1)
- LPP (LIM domain containing preferred translocation partner in lipoma)
- LRCH4 (leucine rich repeats and calponin homology domain containing 4)
- LUZP1 (leucine zipper protein 1)
- MCFD2 (multiple coagulation factor deficiency 2, ER cargo receptor complex subunit)
- MED24 (mediator complex subunit 24)
- MFGE8 (milk fat globule EGF and factor V/VIII domain containing)
- MSH3 (mutS homolog 3)
- MYDGF (myeloid derived growth factor)
- MYH11 (myosin heavy chain 11)
- MZT1 (mitotic spindle organizing protein 1)
- NAA35 (N-alpha-acetyltransferase 35, NatC auxiliary subunit)
- NEK5 (NIMA related kinase 5)
- NHERF2 (NHERF family PDZ scaffold protein 2)
- NIT1 (nitrilase 1)
- NME7 (NME/NM23 family member 7)
- NPC2 (NPC intracellular cholesterol transporter 2)
- NRP1 (neuropilin 1)
- NT5E (5'-nucleotidase ecto)
- NUMB (NUMB endocytic adaptor protein)
- NUP210 (nucleoporin 210)
- PCF11 (PCF11 cleavage and polyadenylation factor subunit)
- PDLIM7 (PDZ and LIM domain 7)
- PDRG1 (p53 and DNA damage regulated 1)
- PHF3 (PHD finger protein 3)
- PLD2 (phospholipase D2)
- PLEKHA5 (pleckstrin homology domain containing A5)
- PPP1R12A (protein phosphatase 1 regulatory subunit 12A)
- PSMG3 (proteasome assembly chaperone 3)
- PTPRK (protein tyrosine phosphatase receptor type K)
- RAB23 (RAB23, member RAS oncogene family)
- RAB30 (RAB30, member RAS oncogene family)
- RAB5A (RAB5A, member RAS oncogene family)
- RACGAP1 (Rac GTPase activating protein 1)
- RBX1 (ring-box 1)
- RHOG (ras homolog family member G)
- SDE2 (spliceosome associated SDE2)
- SF3B5 (splicing factor 3b subunit 5)
- SLC4A7 (solute carrier family 4 member 7)
- SLK (STE20 like kinase)
- SMARCAD1 (SNF2 related chromatin remodeling ATPase with DExD box 1)
- SMTN (smoothelin)
- SNAP23 (synaptosome associated protein 23)
- SNAPC4 (small nuclear RNA activating complex polypeptide 4)
- SPECC1L (sperm antigen with calponin homology and coiled-coil domains 1 like)
- SQSTM1 (sequestosome 1)
- SUN5 (Sad1 and UNC84 domain containing 5)
- SUPT4H1 (SPT4 homolog, DSIF elongation factor subunit)
- SYF2 (SYF2 pre-mRNA splicing factor)
- TIMP1 (TIMP metallopeptidase inhibitor 1)
- TMT1A (thiol methyltransferase 1A)
- TRIP11 (thyroid hormone receptor interactor 11)
- TRMT61A (tRNA methyltransferase 61A)
- TSPYL1 (TSPY like 1)
- TXN2 (thioredoxin 2)
- UNC119B (unc-119 lipid binding chaperone B)
- VAMP3 (vesicle associated membrane protein 3)
- VCL (vinculin)
- XPO5 (exportin 5)

Lower abundance (98):
ADI1, ALDH16A1, ARHGEF7, ATP6V0A2, ATRX, B3GALT6, BLMH, C11orf16, C11orf98, C1orf35, C5orf22, CETN3, CMTR1, CNTN5, CNTNAP1, CNTRL, COASY, COQ6, CREG1, CRNKL1, CUL4A, CXADR, DCXR, DDB1, DDX52,
DHX38, DHX8, EFR3A, ENOPH1, ESRP1, EXOC6B, FRYL, FTO, FUNDC2, GAK, GIT1, GMEB1, GNB1L, GTF3C1, GXYLT1, HAUS6, HOXC10, HSP90AB3P, HSP90AB4P, KATNA1, KHK, KLC2, LAMTOR4, MDN1, MDP1,
MED14, MST1R, MTERF3, MTMR12, MTMR14, MVD, NARS2, NHLRC3, NUDT2, PCDH1, PHYKPL, PIAS4, POLD3, POU6F2, PPP6R2, PRPF38B, PTX3, RAB7B, RAI1, RBM38, RET, RFC3, RPAIN, RWDD1, SLIT3,
SMARCA4, SMARCA5, SRD5A3, SRSF2, SS18L1, STAT3, STAU2, STRIP1, TAF4, TAOK2, TATDN1, TERF2, TRAPPC6B, TRIM65, TTC33, VCPIP1, VPS16, VRK3, WDR82, ZBTB21, ZNF148, ZNF280C, ZNF622
